inorganic diphosphate phosphatase activity
Candida tropicalis MYA-3404, Gene Ontology annotations

Catalysis of the reaction: diphosphate + H2O = H+ + 2 phosphate.

Identifier: GO:0004427
Synonyms: inorganic diphosphatase activity
Parent terms: is a pyrophosphatase activity
Aspect: molecular function
Evidence codes: IEA electronic annotation

Genes annotated directly (3):
- CTRG_03404 (inorganic pyrophosphatase, mitochondrial precursor): enables, IEA
- CTRG_03416 (inorganic diphosphatase): enables, IEA
- IPP1 (inorganic diphosphatase): enables, IEA
